Interleukin-13 (IL13)
Therapeutic Target Database, successful target

Gene: IL13
Synonyms: NC30; IL-13
Class: Cytokine: interleukin
Function: Inhibits inflammatory cytokine production. Synergizes with IL2 in regulating interferon-gamma synthesis. May be critical in regulating inflammatory and immune responses. Positively regulates IL31RA expression in macrophages. Cytokine.

Drugs by highest clinical status
Approved: Tralokinumab (inhibitor)
Phase 3: Lebrikizumab (modulator); Cendakimab; Dexpramipexole
Phase 2: QAX-576 (modulator); Anrukinzumab (modulator); Dectrekumab; PEGylated pitrakinra (modulator); Romilkimab; SAR-156597 (modulator)
Phase 1: CNTO-5825; SAR443765; PF-07264660; PF-07275315
Discontinued in Phase 1: RO7040547
